Disease: leukodystrophy
Species: Xenopus laevis
Database: Alliance of Genome Resources disease annotations
Description: A cerebral degeneration characterized by dysfunction of the white matter of the brain.
Identifier: DOID:10579
Parent terms: is a cerebral degeneration
Child terms with annotated genes: adult onset demyelinating leukodystrophy (2); hypomyelinating leukodystrophy (47); leukoencephalopathy with vanishing white matter (7); adult-onset leukoencephalopathy without lacunae (2); early childhood-onset progressive leukodystrophy (2); leukodystrophy and cerebellar atrophy (2); spastic ataxia 8 (2); megalencephalic leukoencephalopathy with subcortical cysts (7); retinal dystrophy with leukodystrophy (1); RNASET2-deficient cystic leukoencephalopathy (1); adrenoleukodystrophy (10); CADASIL (4); Canavan disease (1)
Evidence codes: IEA electronic annotation

Associated genes (2):
- aars1.L (alanyl-tRNA synthetase 1 L homeolog): implicated via orthology, IEA based on AARS1 (Hsa)
- fbp2.L (fructose-bisphosphatase 2 L homeolog): implicated via orthology, IEA based on FBP2 (Hsa)

Further genes annotated to more specific terms (88):
- acox1.L (acyl-CoA oxidase 1, palmitoyl L homeolog)
- polr3k.S (polymerase (RNA) III (DNA directed) polypeptide K, 12.3 kDa S homeolog)
- lamb1.L (laminin subunit beta 1 L homeolog)
- cnp.S (2',3'-cyclic nucleotide 3' phosphodiesterase S homeolog)
- nkx6-2.L (NK6 homeobox 2 L homeolog)
- htra1.S (htra serine peptidase 1 S homeolog)
- cnp.L (2',3'-cyclic nucleotide 3' phosphodiesterase L homeolog)
- eif2b2.L (eukaryotic translation initiation factor 2B subunit beta L homeolog)
- acox1.S (acyl-CoA oxidase 1, palmitoyl S homeolog)
- aimp2.S (aminoacyl tRNA synthetase complex-interacting multifunctional protein 2 S homeolog)
- hspd1.S (heat shock protein family D (Hsp60) member 1 S homeolog)
- tubb4a.S (tubulin beta 4A class IVa S homeolog)
- rnf220.S (ring finger protein 220, gene 1 S homeolog)
- lamb1.S (laminin subunit beta 1 S homeolog)
- tubb4a.L (tubulin beta 4A class IVa L homeolog)
- cldn11.L (claudin 11 (oligodendrocyte transmembrane protein) L homeolog)
- notch3.L (notch 3 L homeolog)
- aqp4.S (aquaporin 4 S homeolog)
- mmp9.2.L (matrix metallopeptidase 9 gene 2 L homeolog)
- pex5.S (peroxisomal biogenesis factor 5 S homeolog)
- rnf220.L (ring finger protein 220, gene 1 L homeolog)
- vps11.S (VPS11, CORVET/HOPS core subunit S homeolog)
- slc35b2.S (solute carrier family 35 member B2 S homolog)
- slc35b2.L (solute carrier family 35 member B2 L homolog)
- eif2b2.S (eukaryotic translation initiation factor 2B subunit beta S homeolog)
- eif2b1.L (eukaryotic translation initiation factor 2B subunit alpha L homeolog)
- mal.L (mal, T cell differentiation protein L homeolog)
- mmp2.S (matrix metallopeptidase 2 S homeolog)
- tmem106b.S (transmembrane protein 106B S homeolog)
- mal.S (mal, T cell differentiation protein S homeolog)
- mmp9.S (matrix metallopeptidase 9 gene 1 S homeolog)
- hycc1.S (hyccin PI4KA lipid kinase complex subunit 1 S homeolog)
- lsm7.S (LSM7 homolog, U6 small nuclear RNA and mRNA degradation associated S homeolog)
- notch3.S (notch 3 S homeolog)
- aspa.L (aspartoacylase L homeolog)
- acsbg1.L (acyl-CoA synthetase bubblegum family member 1 L homeolog)
- eprs1.L (glutamyl-prolyl-tRNA synthetase 1 L homeolog)
- acer3.L (alkaline ceramidase 3 L homeolog)
- eif2b4.L (eukaryotic translation initiation factor 2B subunit delta L homeolog)
- gprc5b.S (G protein-coupled receptor, class C, group 5, member B S homeolog)
- polr3b.S (polymerase (RNA) III (DNA directed) polypeptide B S homeolog)
- eif2b3.L (eukaryotic translation initiation factor 2B subunit gamma L homeolog)
- ufm1.L (ubiquitin-fold modifier 1 L homeolog)
- atp11a.L (ATPase, class VI, type 11A L homeolog)
- rars1.S (arginyl-tRNA synthetase 1 S homeolog)
- eif2b1.S (eukaryotic translation initiation factor 2B subunit alpha S homeolog)
- tmem63a.S (transmembrane protein 63A S homeolog)
- acbd5.L (acyl-CoA binding domain containing 5 L homeolog)
- eif2b5.S (eukaryotic translation initiation factor 2B subunit epsilon S homeolog)
- acer3.S (alkaline ceramidase 3 S homeolog)
- eprs1.S (glutamyl-prolyl-tRNA synthetase 1 S homeolog)
- lsm7.L (LSM7 homolog, U6 small nuclear RNA and mRNA degradation associated L homeolog)
- htra1.L (htra serine peptidase 1 L homeolog)
- mlc1.L (megalencephalic leukoencephalopathy with subcortical cysts 1 L homeolog)
- rnaset2.L (ribonuclease T2 L homeolog)
- gprc5b.L (G protein-coupled receptor, class C, group 5, member B L homeolog)
- aimp1.S (aminoacyl tRNA synthetase complex-interacting multifunctional protein 1 S homeolog)
- hikeshi.L (heat shock protein nuclear import factor hikeshi L homeolog)
- polr1a.L (polymerase (RNA) I polypeptide A L homeolog)
- abcd1.S (ATP binding cassette subfamily D member 1 S homeolog)
- hepacam.L (hepatic and glial cell adhesion molecule L homeolog)
- nkx6-2.S (NK6 homeobox 2 S homeolog)
- hepacam.S (hepatic and glial cell adhesion molecule S homeolog)
- hspd1.L (heat shock protein family D (Hsp60) member 1 L homeolog)
- tmem163.S (transmembrane protein 163 S homeolog)
- aimp2.L (aminoacyl tRNA synthetase complex-interacting multifunctional protein 2 L homeolog)
- abcd1.L (ATP binding cassette subfamily D member 1 L homeolog)
- degs1.S (delta(4)-desaturase, sphingolipid 1 S homeolog)
- gjc2.L (gap junction protein gamma 2 L homeolog)
- ufm1.S (ubiquitin-fold modifier 1 S homeolog)
- lmnb1.L (lamin B1 L homeolog)
- vps11.L (VPS11, CORVET/HOPS core subunit L homeolog)
- plp1.L (proteolipid protein 1 L homeolog)
- cldn11.S (claudin 11 (oligodendrocyte transmembrane protein) S homeolog)
- degs1.L (delta(4)-desaturase, sphingolipid 1 L homeolog)
- lmnb1.S (lamin B1 S homeolog)
- gjc2.S (gap junction protein gamma 2 S homeolog)
- hycc1.L (hyccin PI4KA lipid kinase complex subunit 1 L homeolog)
- atp11a.S (ATPase, class VI, type 11A S homeolog)
- tmem106b.L (transmembrane protein 106B L homeolog)
- mmp9.2.S (matrix metallopeptidase 9 gene 2 S homeolog)
- polr3a.L (polymerase (RNA) III (DNA directed) polypeptide A, 155kDa L homeolog)
- aimp1.L (aminoacyl tRNA synthetase complex-interacting multifunctional protein 1 L homeolog)
- aqp4.L (aquaporin 4 L homeolog)
- tmem163.L (transmembrane protein 163 L homeolog)
- tmem63a.L (transmembrane protein 63A L homeolog)
- plp1.S (proteolipid protein 1 S homeolog)
- polr1c.L (RNA polymerase I and III subunit C L homeolog)
